MVD
Homo sapiens, miEAA, miRTarBase mature

microRNAs (2):
hsa-miR-26b-5p, hsa-miR-124-3p
